Duane syndrome
Homo sapiens, Enrichr library Rare Diseases AutoRIF ARCHS4 Predictions

Set type: genes associated with a disease
Resource: https://amp.pharm.mssm.edu/geneshot/

Genes (200):
UNC79 CADPS DCHS1 KIF5C RP3-403A15.5 CSRNP3 KIAA1549 NUAK1 WASF3 ST8SIA2 CDK5R1 DNER PALM STXBP1 KCNV1 VANGL2 CRMP1 TUBA1A ZCCHC14 AKT3 ENO2 EPB41L1 RNF152 TP53BP1 STOX2
ATCAY PAFAH1B1 KIF3A NOVA2 KIF1A LARGE1 CTNND2 BMPR2 ENC1 RUFY3 PTPRD EFR3B FAM171A1 CACNA2D1 RUSC2 SCD5 MYT1L DNAAF9 NREP GRIK2 NCKAP1 MAGI1 ADGRL3 SHC3 GNAO1
MAST1 SPTAN1 DST DPYSL5 PPM1L TUSC3 NEO1 SDC3 APBA1 SRGAP1 RBFOX2 NACAD CTIF KLC1 ROBO1 CDKL5 SGIP1 NRCAM TENM4 ELMOD1 DIP2C NCAM1 AGAP1 MAP6 MAPT
INA FNBP1L MYEF2 RASAL2 TTLL7 PTPRS KIF21A BRSK2 ZYG11B NSG2 PNMA8A LSAMP MVB12B SHC2 NRXN1 NINL ITSN1 ZNF532 ENAH RGMA TSPAN7 KIF3C SPAG9 RIMS3 KIF1B
ARHGAP21 NLGN2 DAB2IP CEP170 TRIM2 RTN1 ATP9A KATNAL1 TMOD2 XPR1 MAP4 ELAVL4 MAP2 PYGO1 SEZ6L2 INPP5F PAK3 SLC4A8 MEGF8 PTPRG MAP1B TUBB3 MAGED4B TUB CNTFR
ZNF462 TLN2 AKAP6 CLASP2 MAPK10 MYH10 EML1 FMN2 DBN1 NDRG4 SGCB NFASC CDH2 FZD3 PHACTR3 CNTNAP2 CTNNA2 FLRT2 NAV1 SAMD14 KALRN CLIP3 DPYSL4 DENND2A KIDINS220
ABI2 CADM1 NOVA1 SSTR2 ANKS1B AFDN TCAF1 CAMSAP2 MEIS3 CORO2B PHLDB1 SEPTIN3 ARHGEF9 PTPRM TTC3 CLASP1 PFN2 MXRA7 TAGLN3 RBP1 APLP1 PRRT2 RAB6B TEAD1 RTN4
CELF3 RCN2 TENM3 C11orf87 MPDZ PGAP1 SLC22A17 B3GAT1 ZFHX4 NBEA DCLK1 ANK2 DPYSL3 DNAJB5 FBXL2 ADGRL2 TNKS SRGAP3 C14orf132 SYT11 PTPN21 PCBP4 NMNAT2 SESTD1 ELAVL3
